Organism: Homo sapiens
Source: miEAA, GO Annotations indirect mature

microRNAs (901):
hsa-let-7a-2-3p, hsa-let-7a-3p, hsa-let-7a-5p, hsa-let-7b-3p, hsa-let-7b-5p, hsa-let-7c-3p, hsa-let-7c-5p, hsa-let-7d-5p, hsa-let-7e-5p, hsa-let-7f-1-3p, hsa-let-7f-2-3p, hsa-let-7f-5p, hsa-let-7g-3p, hsa-let-7g-5p, hsa-let-7i-5p, hsa-miR-1-3p, hsa-miR-100-3p, hsa-miR-100-5p, hsa-miR-101-3p, hsa-miR-103a-2-5p, hsa-miR-106a-5p, hsa-miR-106b-5p, hsa-miR-10a-5p, hsa-miR-10b-5p, hsa-miR-1180-3p,
hsa-miR-1183, hsa-miR-1185-1-3p, hsa-miR-1185-2-3p, hsa-miR-1193, hsa-miR-1200, hsa-miR-1204, hsa-miR-1205, hsa-miR-1207-3p, hsa-miR-122-5p, hsa-miR-1225-3p, hsa-miR-1226-3p, hsa-miR-1228-3p, hsa-miR-1228-5p, hsa-miR-122b-5p, hsa-miR-1233-3p, hsa-miR-124-3p, hsa-miR-1244, hsa-miR-1245a, hsa-miR-1246, hsa-miR-1247-3p, hsa-miR-1249-5p, hsa-miR-1250-3p, hsa-miR-1251-3p, hsa-miR-1252-5p, hsa-miR-125a-3p,
hsa-miR-125a-5p, hsa-miR-125b-5p, hsa-miR-1260b, hsa-miR-1262, hsa-miR-1264, hsa-miR-1266-3p, hsa-miR-127-5p, hsa-miR-1271-5p, hsa-miR-1272, hsa-miR-1275, hsa-miR-1277-5p, hsa-miR-128-3p, hsa-miR-1287-5p, hsa-miR-129-1-3p, hsa-miR-129-5p, hsa-miR-1293, hsa-miR-1294, hsa-miR-1296-5p, hsa-miR-1297, hsa-miR-1298-5p, hsa-miR-1301-3p, hsa-miR-1304-5p, hsa-miR-130a-3p, hsa-miR-130b-3p, hsa-miR-130b-5p,
hsa-miR-132-3p, hsa-miR-132-5p, hsa-miR-1321, hsa-miR-133a-3p, hsa-miR-134-5p, hsa-miR-1343-3p, hsa-miR-135a-5p, hsa-miR-138-2-3p, hsa-miR-138-5p, hsa-miR-139-3p, hsa-miR-139-5p, hsa-miR-140-3p, hsa-miR-141-5p, hsa-miR-142-3p, hsa-miR-142-5p, hsa-miR-143-3p, hsa-miR-144-3p, hsa-miR-145-3p, hsa-miR-145-5p, hsa-miR-146a-5p, hsa-miR-1470, hsa-miR-148a-3p, hsa-miR-148b-3p, hsa-miR-149-3p, hsa-miR-149-5p,
hsa-miR-150-5p, hsa-miR-153-3p, hsa-miR-155-5p, hsa-miR-15a-5p, hsa-miR-15b-5p, hsa-miR-16-1-3p, hsa-miR-16-2-3p, hsa-miR-16-5p, hsa-miR-17-3p, hsa-miR-17-5p, hsa-miR-181a-5p, hsa-miR-182-5p, hsa-miR-1827, hsa-miR-183-5p, hsa-miR-186-3p, hsa-miR-186-5p, hsa-miR-187-3p, hsa-miR-18a-3p, hsa-miR-18a-5p, hsa-miR-18b-5p, hsa-miR-1909-3p, hsa-miR-190a-3p, hsa-miR-190a-5p, hsa-miR-190b-5p, hsa-miR-1910-3p,
hsa-miR-1910-5p, hsa-miR-1915-3p, hsa-miR-1915-5p, hsa-miR-192-5p, hsa-miR-193b-3p, hsa-miR-193b-5p, hsa-miR-194-5p, hsa-miR-195-3p, hsa-miR-195-5p, hsa-miR-196a-5p, hsa-miR-196b-5p, hsa-miR-197-3p, hsa-miR-1972, hsa-miR-1976, hsa-miR-199a-3p, hsa-miR-199a-5p, hsa-miR-199b-3p, hsa-miR-19a-3p, hsa-miR-19a-5p, hsa-miR-19b-1-5p, hsa-miR-19b-2-5p, hsa-miR-19b-3p, hsa-miR-200a-3p, hsa-miR-200b-3p, hsa-miR-200c-3p,
hsa-miR-202-3p, hsa-miR-203a-3p, hsa-miR-204-3p, hsa-miR-204-5p, hsa-miR-206, hsa-miR-208a-5p, hsa-miR-208b-5p, hsa-miR-20a-3p, hsa-miR-20a-5p, hsa-miR-20b-3p, hsa-miR-20b-5p, hsa-miR-21-3p, hsa-miR-21-5p, hsa-miR-210-3p, hsa-miR-210-5p, hsa-miR-211-5p, hsa-miR-2113, hsa-miR-2114-5p, hsa-miR-2115-3p, hsa-miR-214-3p, hsa-miR-215-3p, hsa-miR-215-5p, hsa-miR-216a-3p, hsa-miR-216a-5p, hsa-miR-216b-5p,
hsa-miR-217-5p, hsa-miR-218-2-3p, hsa-miR-218-5p, hsa-miR-219a-1-3p, hsa-miR-219a-5p, hsa-miR-219b-3p, hsa-miR-221-3p, hsa-miR-221-5p, hsa-miR-222-3p, hsa-miR-222-5p, hsa-miR-223-3p, hsa-miR-223-5p, hsa-miR-224-3p, hsa-miR-224-5p, hsa-miR-2276-3p, hsa-miR-2276-5p, hsa-miR-2278, hsa-miR-2355-5p, hsa-miR-2392, hsa-miR-23a-3p, hsa-miR-23a-5p, hsa-miR-23b-3p, hsa-miR-23b-5p, hsa-miR-24-3p, hsa-miR-2467-3p,
hsa-miR-2467-5p, hsa-miR-25-3p, hsa-miR-26a-1-3p, hsa-miR-26a-2-3p, hsa-miR-26a-5p, hsa-miR-26b-5p, hsa-miR-27a-3p, hsa-miR-27a-5p, hsa-miR-27b-3p, hsa-miR-2861, hsa-miR-296-3p, hsa-miR-296-5p, hsa-miR-297, hsa-miR-298, hsa-miR-299-3p, hsa-miR-299-5p, hsa-miR-29a-3p, hsa-miR-29b-1-5p, hsa-miR-29b-2-5p, hsa-miR-29b-3p, hsa-miR-29c-3p, hsa-miR-301a-3p, hsa-miR-301a-5p, hsa-miR-301b-3p, hsa-miR-301b-5p,
hsa-miR-302a-3p, hsa-miR-302b-3p, hsa-miR-302b-5p, hsa-miR-302c-3p, hsa-miR-302d-3p, hsa-miR-302d-5p, hsa-miR-302e, hsa-miR-302f, hsa-miR-3074-3p, hsa-miR-3074-5p, hsa-miR-30a-5p, hsa-miR-30c-2-3p, hsa-miR-30c-5p, hsa-miR-3118, hsa-miR-3120-5p, hsa-miR-3124-3p, hsa-miR-3125, hsa-miR-3127-5p, hsa-miR-3129-5p, hsa-miR-3135b, hsa-miR-3136-5p, hsa-miR-3140-3p, hsa-miR-3140-5p, hsa-miR-3148, hsa-miR-3149,
hsa-miR-3150b-3p, hsa-miR-3152-5p, hsa-miR-3153, hsa-miR-3157-3p, hsa-miR-3160-3p, hsa-miR-3163, hsa-miR-3165, hsa-miR-3167, hsa-miR-3170, hsa-miR-3173-3p, hsa-miR-3179, hsa-miR-3184-5p, hsa-miR-3185, hsa-miR-3188, hsa-miR-3190-3p, hsa-miR-3190-5p, hsa-miR-3191-5p, hsa-miR-3197, hsa-miR-32-5p, hsa-miR-3201, hsa-miR-3202, hsa-miR-320a-3p, hsa-miR-323a-3p, hsa-miR-323a-5p, hsa-miR-324-3p,
hsa-miR-324-5p, hsa-miR-329-3p, hsa-miR-329-5p, hsa-miR-330-3p, hsa-miR-330-5p, hsa-miR-331-3p, hsa-miR-335-3p, hsa-miR-335-5p, hsa-miR-339-5p, hsa-miR-33b-3p, hsa-miR-340-5p, hsa-miR-34a-3p, hsa-miR-34a-5p, hsa-miR-34b-3p, hsa-miR-34c-5p, hsa-miR-3529-3p, hsa-miR-3605-5p, hsa-miR-3606-5p, hsa-miR-3609, hsa-miR-361-3p, hsa-miR-361-5p, hsa-miR-3612, hsa-miR-3613-3p, hsa-miR-3613-5p, hsa-miR-3617-3p,
hsa-miR-3617-5p, hsa-miR-3619-5p, hsa-miR-362-3p, hsa-miR-362-5p, hsa-miR-3622a-5p, hsa-miR-363-3p, hsa-miR-363-5p, hsa-miR-3652, hsa-miR-3658, hsa-miR-3659, hsa-miR-365a-3p, hsa-miR-3660, hsa-miR-3663-3p, hsa-miR-3665, hsa-miR-3666, hsa-miR-367-3p, hsa-miR-3672, hsa-miR-3677-5p, hsa-miR-3680-3p, hsa-miR-3681-3p, hsa-miR-3682-5p, hsa-miR-3689a-5p, hsa-miR-3689b-5p, hsa-miR-3689d, hsa-miR-3689e,
hsa-miR-3689f, hsa-miR-372-3p, hsa-miR-373-3p, hsa-miR-374a-5p, hsa-miR-374b-5p, hsa-miR-374c-5p, hsa-miR-375-3p, hsa-miR-376a-3p, hsa-miR-376b-3p, hsa-miR-377-3p, hsa-miR-377-5p, hsa-miR-378a-5p, hsa-miR-378b, hsa-miR-383-3p, hsa-miR-383-5p, hsa-miR-3916, hsa-miR-3918, hsa-miR-3922-5p, hsa-miR-3924, hsa-miR-3926, hsa-miR-3929, hsa-miR-3934-5p, hsa-miR-3938, hsa-miR-3940-5p, hsa-miR-3941,
hsa-miR-3943, hsa-miR-3975, hsa-miR-3976, hsa-miR-3978, hsa-miR-412-3p, hsa-miR-421, hsa-miR-423-3p, hsa-miR-423-5p, hsa-miR-424-5p, hsa-miR-4252, hsa-miR-4255, hsa-miR-4257, hsa-miR-4258, hsa-miR-4264, hsa-miR-4269, hsa-miR-4270, hsa-miR-4271, hsa-miR-4280, hsa-miR-4284, hsa-miR-4286, hsa-miR-429, hsa-miR-4290, hsa-miR-4291, hsa-miR-4294, hsa-miR-4295,
hsa-miR-431-5p, hsa-miR-4311, hsa-miR-4312, hsa-miR-4316, hsa-miR-4324, hsa-miR-4325, hsa-miR-4327, hsa-miR-4328, hsa-miR-4421, hsa-miR-4422, hsa-miR-4426, hsa-miR-4428, hsa-miR-4430, hsa-miR-4433a-3p, hsa-miR-4435, hsa-miR-4437, hsa-miR-4439, hsa-miR-4441, hsa-miR-4445-5p, hsa-miR-4446-3p, hsa-miR-4446-5p, hsa-miR-4450, hsa-miR-4453, hsa-miR-4455, hsa-miR-4458,
hsa-miR-4464, hsa-miR-4465, hsa-miR-4466, hsa-miR-4469, hsa-miR-4475, hsa-miR-4476, hsa-miR-4478, hsa-miR-4483, hsa-miR-4487, hsa-miR-4491, hsa-miR-4493, hsa-miR-4496, hsa-miR-449a, hsa-miR-449b-5p, hsa-miR-4500, hsa-miR-4506, hsa-miR-4507, hsa-miR-450b-5p, hsa-miR-4510, hsa-miR-4512, hsa-miR-4513, hsa-miR-452-5p, hsa-miR-4523, hsa-miR-4525, hsa-miR-4526,
hsa-miR-4527, hsa-miR-4530, hsa-miR-4533, hsa-miR-4538, hsa-miR-454-3p, hsa-miR-455-3p, hsa-miR-4635, hsa-miR-4640-3p, hsa-miR-4645-5p, hsa-miR-4646-5p, hsa-miR-4647, hsa-miR-4649-3p, hsa-miR-4651, hsa-miR-4655-3p, hsa-miR-4656, hsa-miR-4657, hsa-miR-4659a-3p, hsa-miR-4659b-3p, hsa-miR-4662b, hsa-miR-4665-5p, hsa-miR-4667-3p, hsa-miR-4668-5p, hsa-miR-4671-3p, hsa-miR-4673, hsa-miR-4674,
hsa-miR-4676-5p, hsa-miR-4679, hsa-miR-4680-3p, hsa-miR-4683, hsa-miR-4684-5p, hsa-miR-4691-5p, hsa-miR-4693-5p, hsa-miR-4694-5p, hsa-miR-4695-5p, hsa-miR-4697-3p, hsa-miR-4698, hsa-miR-4700-3p, hsa-miR-4701-3p, hsa-miR-4701-5p, hsa-miR-4704-3p, hsa-miR-4706, hsa-miR-4708-5p, hsa-miR-4710, hsa-miR-4713-5p, hsa-miR-4722-5p, hsa-miR-4723-5p, hsa-miR-4724-5p, hsa-miR-4725-3p, hsa-miR-4725-5p, hsa-miR-4726-3p,
hsa-miR-4728-5p, hsa-miR-4731-5p, hsa-miR-4733-3p, hsa-miR-4735-3p, hsa-miR-4735-5p, hsa-miR-4739, hsa-miR-4747-5p, hsa-miR-4748, hsa-miR-4749-5p, hsa-miR-4753-3p, hsa-miR-4753-5p, hsa-miR-4755-3p, hsa-miR-4755-5p, hsa-miR-4756-5p, hsa-miR-4762-5p, hsa-miR-4766-5p, hsa-miR-4767, hsa-miR-4768-3p, hsa-miR-4768-5p, hsa-miR-4770, hsa-miR-4772-3p, hsa-miR-4772-5p, hsa-miR-4775, hsa-miR-4778-3p, hsa-miR-4779,
hsa-miR-4782-3p, hsa-miR-4784, hsa-miR-4786-5p, hsa-miR-4789-5p, hsa-miR-4791, hsa-miR-4793-5p, hsa-miR-4794, hsa-miR-4796-3p, hsa-miR-4797-3p, hsa-miR-4797-5p, hsa-miR-483-3p, hsa-miR-484, hsa-miR-485-3p, hsa-miR-485-5p, hsa-miR-491-5p, hsa-miR-492, hsa-miR-493-5p, hsa-miR-495-3p, hsa-miR-497-5p, hsa-miR-498-5p, hsa-miR-4999-3p, hsa-miR-5000-5p, hsa-miR-5003-3p, hsa-miR-5006-3p, hsa-miR-5007-5p,
hsa-miR-5008-5p, hsa-miR-5009-3p, hsa-miR-500b-5p, hsa-miR-5010-3p, hsa-miR-5010-5p, hsa-miR-5011-5p, hsa-miR-504-3p, hsa-miR-504-5p, hsa-miR-505-3p, hsa-miR-507, hsa-miR-508-3p, hsa-miR-5087, hsa-miR-5089-5p, hsa-miR-511-3p, hsa-miR-512-3p, hsa-miR-513a-5p, hsa-miR-513b-3p, hsa-miR-515-3p, hsa-miR-516a-3p, hsa-miR-516b-3p, hsa-miR-518a-5p, hsa-miR-5192, hsa-miR-5195-5p, hsa-miR-5196-3p, hsa-miR-5196-5p,
hsa-miR-519a-3p, hsa-miR-519b-3p, hsa-miR-519c-3p, hsa-miR-519d-3p, hsa-miR-519e-3p, hsa-miR-520a-3p, hsa-miR-520b-3p, hsa-miR-520c-3p, hsa-miR-520d-3p, hsa-miR-520d-5p, hsa-miR-520e-3p, hsa-miR-520f-3p, hsa-miR-520g-3p, hsa-miR-520h, hsa-miR-522-3p, hsa-miR-524-5p, hsa-miR-526b-3p, hsa-miR-527, hsa-miR-539-3p, hsa-miR-539-5p, hsa-miR-541-3p, hsa-miR-541-5p, hsa-miR-544b, hsa-miR-545-5p, hsa-miR-548a-5p,
hsa-miR-548aa, hsa-miR-548ab, hsa-miR-548ac, hsa-miR-548ad-5p, hsa-miR-548ae-3p, hsa-miR-548ae-5p, hsa-miR-548ah-3p, hsa-miR-548ah-5p, hsa-miR-548aj-3p, hsa-miR-548ak, hsa-miR-548am-3p, hsa-miR-548am-5p, hsa-miR-548ap-3p, hsa-miR-548ap-5p, hsa-miR-548aq-3p, hsa-miR-548aq-5p, hsa-miR-548ar-5p, hsa-miR-548as-3p, hsa-miR-548as-5p, hsa-miR-548at-3p, hsa-miR-548at-5p, hsa-miR-548au-3p, hsa-miR-548au-5p, hsa-miR-548aw, hsa-miR-548ay-3p,
hsa-miR-548ay-5p, hsa-miR-548az-5p, hsa-miR-548b-5p, hsa-miR-548bb-3p, hsa-miR-548bb-5p, hsa-miR-548c-3p, hsa-miR-548c-5p, hsa-miR-548d-3p, hsa-miR-548d-5p, hsa-miR-548h-3p, hsa-miR-548h-5p, hsa-miR-548i, hsa-miR-548j-3p, hsa-miR-548j-5p, hsa-miR-548n, hsa-miR-548o-5p, hsa-miR-548q, hsa-miR-548s, hsa-miR-548t-3p, hsa-miR-548t-5p, hsa-miR-548v, hsa-miR-548w, hsa-miR-548x-3p, hsa-miR-548y, hsa-miR-548z,
hsa-miR-550b-3p, hsa-miR-552-3p, hsa-miR-555, hsa-miR-557, hsa-miR-5571-5p, hsa-miR-5579-3p, hsa-miR-558, hsa-miR-5580-3p, hsa-miR-5582-3p, hsa-miR-5586-3p, hsa-miR-5588-3p, hsa-miR-5589-5p, hsa-miR-559, hsa-miR-5590-3p, hsa-miR-561-3p, hsa-miR-561-5p, hsa-miR-564, hsa-miR-567, hsa-miR-568, hsa-miR-5680, hsa-miR-5682, hsa-miR-5683, hsa-miR-5688, hsa-miR-5690, hsa-miR-5692a,
hsa-miR-5693, hsa-miR-5695, hsa-miR-5698, hsa-miR-5699-3p, hsa-miR-575, hsa-miR-576-3p, hsa-miR-578, hsa-miR-580-3p, hsa-miR-580-5p, hsa-miR-582-5p, hsa-miR-588, hsa-miR-590-3p, hsa-miR-590-5p, hsa-miR-592, hsa-miR-593-3p, hsa-miR-597-5p, hsa-miR-598-3p, hsa-miR-603, hsa-miR-6079, hsa-miR-608, hsa-miR-6086, hsa-miR-6088, hsa-miR-6089, hsa-miR-609, hsa-miR-610,
hsa-miR-6127, hsa-miR-6129, hsa-miR-613, hsa-miR-6130, hsa-miR-6132, hsa-miR-6133, hsa-miR-6134, hsa-miR-6165, hsa-miR-619-5p, hsa-miR-623, hsa-miR-624-3p, hsa-miR-625-5p, hsa-miR-629-3p, hsa-miR-629-5p, hsa-miR-633, hsa-miR-636, hsa-miR-640, hsa-miR-641, hsa-miR-642a-3p, hsa-miR-642a-5p, hsa-miR-642b-3p, hsa-miR-646, hsa-miR-6499-3p, hsa-miR-650, hsa-miR-6503-5p,
hsa-miR-6506-5p, hsa-miR-6507-3p, hsa-miR-6510-5p, hsa-miR-6511a-3p, hsa-miR-6511a-5p, hsa-miR-6511b-3p, hsa-miR-6511b-5p, hsa-miR-6513-3p, hsa-miR-6515-3p, hsa-miR-6516-3p, hsa-miR-6516-5p, hsa-miR-654-5p, hsa-miR-655-3p, hsa-miR-655-5p, hsa-miR-657, hsa-miR-661, hsa-miR-664a-5p, hsa-miR-665, hsa-miR-671-5p, hsa-miR-6715b-5p, hsa-miR-6716-5p, hsa-miR-6719-3p, hsa-miR-6722-3p, hsa-miR-6730-3p, hsa-miR-6731-5p,
hsa-miR-6732-3p, hsa-miR-6732-5p, hsa-miR-6733-5p, hsa-miR-6735-3p, hsa-miR-6736-5p, hsa-miR-6739-5p, hsa-miR-6740-5p, hsa-miR-6741-5p, hsa-miR-6742-3p, hsa-miR-6745, hsa-miR-6746-5p, hsa-miR-6747-3p, hsa-miR-6749-3p, hsa-miR-675-5p, hsa-miR-6752-3p, hsa-miR-6752-5p, hsa-miR-6753-3p, hsa-miR-6753-5p, hsa-miR-6754-3p, hsa-miR-6754-5p, hsa-miR-6756-5p, hsa-miR-676-5p, hsa-miR-6760-5p, hsa-miR-6764-5p, hsa-miR-6765-3p,
hsa-miR-6765-5p, hsa-miR-6766-3p, hsa-miR-6766-5p, hsa-miR-6768-5p, hsa-miR-6769a-5p, hsa-miR-6769b-5p, hsa-miR-6771-5p, hsa-miR-6772-5p, hsa-miR-6773-3p, hsa-miR-6777-3p, hsa-miR-6778-3p, hsa-miR-6780b-5p, hsa-miR-6782-3p, hsa-miR-6783-3p, hsa-miR-6783-5p, hsa-miR-6785-5p, hsa-miR-6790-3p, hsa-miR-6791-3p, hsa-miR-6792-3p, hsa-miR-6795-3p, hsa-miR-6795-5p, hsa-miR-6797-5p, hsa-miR-6799-5p, hsa-miR-6801-3p, hsa-miR-6803-3p,
hsa-miR-6807-5p, hsa-miR-6808-5p, hsa-miR-6809-3p, hsa-miR-6810-3p, hsa-miR-6811-5p, hsa-miR-6815-5p, hsa-miR-6817-3p, hsa-miR-6818-3p, hsa-miR-6820-5p, hsa-miR-6821-3p, hsa-miR-6822-3p, hsa-miR-6823-5p, hsa-miR-6825-5p, hsa-miR-6828-5p, hsa-miR-6829-3p, hsa-miR-6832-3p, hsa-miR-6833-3p, hsa-miR-6833-5p, hsa-miR-6835-3p, hsa-miR-6836-3p, hsa-miR-6836-5p, hsa-miR-6839-3p, hsa-miR-6840-3p, hsa-miR-6842-5p, hsa-miR-6843-3p,
hsa-miR-6844, hsa-miR-6848-3p, hsa-miR-6851-5p, hsa-miR-6852-5p, hsa-miR-6853-3p, hsa-miR-6855-3p, hsa-miR-6855-5p, hsa-miR-6857-3p, hsa-miR-6859-5p, hsa-miR-6861-5p, hsa-miR-6864-3p, hsa-miR-6865-5p, hsa-miR-6867-3p, hsa-miR-6870-5p, hsa-miR-6871-3p, hsa-miR-6872-3p, hsa-miR-6873-3p, hsa-miR-6875-3p, hsa-miR-6876-5p, hsa-miR-6878-3p, hsa-miR-6883-5p, hsa-miR-6884-5p, hsa-miR-6885-3p, hsa-miR-6886-3p, hsa-miR-6887-5p,
hsa-miR-6888-3p, hsa-miR-6888-5p, hsa-miR-6891-5p, hsa-miR-6892-3p, hsa-miR-6892-5p, hsa-miR-6893-5p, hsa-miR-6894-5p, hsa-miR-6895-3p, hsa-miR-7-5p, hsa-miR-708-5p, hsa-miR-7106-5p, hsa-miR-7107-3p, hsa-miR-7108-3p, hsa-miR-7110-3p, hsa-miR-7110-5p, hsa-miR-7111-5p, hsa-miR-7112-5p, hsa-miR-7113-5p, hsa-miR-7150, hsa-miR-7152-5p, hsa-miR-7154-3p, hsa-miR-7155-5p, hsa-miR-7160-5p, hsa-miR-7162-3p, hsa-miR-7162-5p,
hsa-miR-744-3p, hsa-miR-744-5p, hsa-miR-759, hsa-miR-760, hsa-miR-761, hsa-miR-765, hsa-miR-766-3p, hsa-miR-766-5p, hsa-miR-767-5p, hsa-miR-769-5p, hsa-miR-7703, hsa-miR-7849-3p, hsa-miR-7855-5p, hsa-miR-7856-5p, hsa-miR-7977, hsa-miR-8057, hsa-miR-8062, hsa-miR-8063, hsa-miR-8065, hsa-miR-8073, hsa-miR-8076, hsa-miR-8077, hsa-miR-8079, hsa-miR-8084, hsa-miR-8085,
hsa-miR-8485, hsa-miR-873-5p, hsa-miR-874-3p, hsa-miR-876-3p, hsa-miR-876-5p, hsa-miR-877-3p, hsa-miR-877-5p, hsa-miR-889-3p, hsa-miR-9-5p, hsa-miR-921, hsa-miR-922, hsa-miR-92a-2-5p, hsa-miR-92a-3p, hsa-miR-92b-3p, hsa-miR-93-3p, hsa-miR-93-5p, hsa-miR-933, hsa-miR-935, hsa-miR-936, hsa-miR-938, hsa-miR-939-3p, hsa-miR-940, hsa-miR-9500, hsa-miR-96-5p, hsa-miR-98-3p,
hsa-miR-98-5p

microRNA set: activation of cysteine-type endopeptidase activity involved in apoptotic process (GO:0006919)
